Phenotype: Abnormal bone marrow cell morphology
Species: Homo sapiens
Database: Human Phenotype Ontology gene annotations
Description: An anomaly of the form or number of cells in the bone marrow.
Identifier: HP:0005561
Synonyms: Abnormality of bone marrow cell morphology; Anomaly of the bone marrow cells
Parent terms: is a Abnormality of blood and blood-forming tissues
Child terms with annotated genes: Abnormality of bone marrow stromal cells (1); Abnormal erythroid lineage cell morphology (17); Abnormal granulocytopoietic cell morphology (14); Abnormal megakaryocyte morphology (31); Abnormality of multiple cell lineages in the bone marrow (200); Bone marrow maturation arrest (8); Increased bone marrow iron (1); Lymphoid hyperplasia (2); Bone marrow cystine accumulation (1)

Genes with this phenotype in their diseases (24):
- EVC2 (EvC ciliary complex subunit 2): Ellis-Van Creveld syndrome (ORPHA:289, occasional)
- TP53 (tumor protein p53): Essential thrombocythemia (ORPHA:3318, very frequent)
- SH2B3 (SH2B adaptor protein 3): Essential thrombocythemia (ORPHA:3318, very frequent)
- MPL (MPL proto-oncogene, thrombopoietin receptor): Primary myelofibrosis (ORPHA:824, very frequent); Essential thrombocythemia (ORPHA:3318, very frequent)
- EVC (EvC ciliary complex subunit 1): Ellis-Van Creveld syndrome (ORPHA:289, occasional)
- TET2 (tet methylcytosine dioxygenase 2): Primary myelofibrosis (ORPHA:824, very frequent); Essential thrombocythemia (ORPHA:3318, very frequent)
- CXCR4 (C-X-C motif chemokine receptor 4): WHIM syndrome 1 (OMIM:193670)
- DYNC2LI1 (dynein cytoplasmic 2 light intermediate chain 1): Ellis-Van Creveld syndrome (ORPHA:289, occasional)
- ATM (ATM serine/threonine kinase): Mantle cell lymphoma (ORPHA:52416, frequent)
- CCND1 (cyclin D1): Mantle cell lymphoma (ORPHA:52416, frequent)
- HPGD (15-hydroxyprostaglandin dehydrogenase): Pachydermoperiostosis (ORPHA:2796, occasional)
- LIG4 (DNA ligase 4): LIG4 syndrome (ORPHA:99812, frequent)
- LPIN2 (lipin 2): Majeed syndrome (ORPHA:77297, very frequent)
- CD28 (CD28 molecule): Classic mycosis fungoides (ORPHA:2584, occasional)
- JAK2 (Janus kinase 2): Primary myelofibrosis (ORPHA:824, very frequent); Essential thrombocythemia (ORPHA:3318, very frequent)
- TNFRSF1B (TNF receptor superfamily member 1B): Classic mycosis fungoides (ORPHA:2584, occasional)
- MYC (MYC proto-oncogene, bHLH transcription factor): Burkitt lymphoma (ORPHA:543, frequent)
- GLI1 (GLI family zinc finger 1): Ellis-Van Creveld syndrome (ORPHA:289, occasional)
- PRKACB (protein kinase cAMP-activated catalytic subunit beta): Ellis-Van Creveld syndrome (ORPHA:289, occasional)
- CALR (calreticulin): Primary myelofibrosis (ORPHA:824, very frequent); Essential thrombocythemia (ORPHA:3318, very frequent)
- PRKACA (protein kinase cAMP-activated catalytic subunit alpha): Ellis-Van Creveld syndrome (ORPHA:289, occasional)
- SLCO2A1 (solute carrier organic anion transporter family member 2A1): Pachydermoperiostosis (ORPHA:2796, occasional)
- IGH (immunoglobulin heavy locus): Mantle cell lymphoma (ORPHA:52416, frequent)
- CTLA4 (cytotoxic T-lymphocyte associated protein 4): Classic mycosis fungoides (ORPHA:2584, occasional)

Genes in whose patients this phenotype was looked for and not seen (1):
- PIGM (phosphatidylinositol glycan anchor biosynthesis class M): hypercoagulability syndrome due to glycosylphosphatidylinositol deficiency (OMIM:610293, 0/3)

Further genes annotated to more specific terms (221):
ABCB7, ACBD6, ACD, ACP5, ADA2, ADH5, AK2, ALPK1, AMN, ANAPC1, ANKRD26, APTX, ASXL1, ATR, BACH2, BCOR, BRCA2, BRIP1, CA2, CARD11, CASP10, CBL, CD27, CDIN1, CIITA,
CLCN7, CLPB, COG6, COPZ1, COQ2, CSF3R, CTC1, CTNS, CUBN, CXCR2, DCLRE1B, DDX41, DHFR, DKC1, DNAJC21, DNASE2, DPP9, DUT, EFL1, ELANE, ERBB3, ERCC4, ERCC6L2, EXOC3L2, FAAP100,
FANCA, FANCB, FANCC, FANCD2, FANCE, FANCF, FANCI, FANCL, FARSB, FAS, FASLG, FIP1L1, FLI1, FLNA, FLT3LG, GALE, GATA1, GATA2, GBA1, GFI1, GFI1B, GNA14, GNAS, GNE, GP1BA,
GP1BB, GP9, HAVCR2, HLA-DRB1, HOXA11, HSCB, HSPA9, IFIH1, IFNG, IKZF1, IRF2BP2, IRF8, ITCH, ITK, ITPR3, IVD, JAGN1, KIF15, KIF23, KIT, KLF1, LBR, LMBRD1, LRBA, LYST,
MAD2L2, MAN2B1, MDM4, MMAA, MMAB, MMADHC, MPIG6B, MRPS7, MTHFD1, MTRR, MYH9, MYSM1, NABP1, NAXD, NBEAL2, NBN, NHEJ1, NHP2, NLRC4, NOP10, NPM1, NRAS, NUMA1, OSTM1, PALB2,
PARN, PCCA, PCCB, PDCD1, PGM3, PIGA, PLD4, PML, PRF1, PRKAR1A, PSKH1, PSMB9, PSTPIP1, PTCRA, PTPRC, RAB27A, RAC2, RACGAP1, RAP1B, RARA, RBSN, RECQL4, RFWD3, RFX5, RFXANK,
RFXAP, RNASEH2A, RPA1, RPL17, RPL18, RPL26, RPS14, RTEL1, RUNX1, SAMD9, SAMD9L, SARS2, SBDS, SCARB2, SEC61A1, SF3B1, SH2D1A, SHOC2, SLC19A1, SLC30A7, SLC35A1, SLC46A1, SLC7A7, SLX4, SMAD4,
SMARCAL1, SMARCD2, SP110, SPOUT1, SRC, SRP19, SRP54, SRP68, SRP72, SRSF2, STAT3, STAT5B, STN1, STX11, STXBP2, TALDO1, TBL1XR1, TBXAS1, TCF3, TCIRG1, TCN2, TERC, TERT, TGFB1, THPO,
TINF2, TLR8, TMEM63B, TNFRSF4, TNFRSF9, TNFSF11, TRAF3, TYMS, UBA1, UBE2T, UNC13D, USB1, VPS33A, WAS, WDR19, WRAP53, XIAP, ZBTB16, ZCCHC8, ZNF699, ZNFX1
